Gene set: TBP 23326641 ChIP-Seq C3H10T1-2 Mouse
Species: Mus musculus
Database: Enrichr library ChEA 2022
Study: PMID:23326641
Set type: target genes near binding peaks of a transcription factor in ChIP experiments
Resource: https://maayanlab.cloud/chea3/

Genes (607):
Cnot6l, Rnd2, Ctdsp1, Trim8, Pkn1, Pkd2l2, Taf12, Tmem80, Ang, Txndc9, Bahcc1, Rrs1, Cldn6, Morf4l2, Iqce, Catsper2, Prpf38b, Madcam1, Ammecr1l, Nrbp1, Homer1, Commd5, Gins1, Pask, Ganc,
Ascc1, Ganab, Grik5, Cyb5r3, Tlcd1, Ubn1, Cic, Plekhg2, Josd1, Zfp710, Hsd17b1, Mtus1, Slc26a8, Junb, Prrx1, Dnase1l1, Armc9, Ptpn6, Cage1, Tyw1, Samd10, Mrpl53, Rara, Hivep2, Shc1,
Rbm25, Rps11, Klf9, Arsa, Sipa1l1, Tmem107, Ehd1, Apbb3, Lnx2, Rabepk, Tcf4, Tspo, Mpg, Birc2, Rpl13a, Zfp36l1, Rnaseh2a, Ywhaz, Prkaca, Bnip3, Lrrc56, Grn, Dnajc12, Apoa2, Capns1,
Tspan10, Bpnt1, Rmnd1, Ppp1r9b, Gdf9, Kcnab3, Fkbp5, Cpt1a, Gpr180, Atg2a, Gcat, Map3k12, Tle3, Maz, Ppp1r14b, Ptch1, Ruvbl2, Gak, Tbp, Nfatc4, Tnfrsf12a, Spsb3, Nr1d1, L3mbtl3, Gtf2a1,
Stap2, B3galt4, Supt7l, Spata18, Ndufb10, Dusp12, Itpkc, Pdlim2, Mcrs1, Bcl9l, Hoxa7, Sec23a, Eef1d, Ocel1, Esco2, Arvcf, Larp4, Polr3a, Tubb6, Gpr108, Rnf34, Ubb, Hcfc1r1, Zfp36, Hspb6,
Agrp, Set, Smarcd2, Insig2, Klhl10, Lrrc24, Sh3glb2, Zc3h10, Cldnd2, Ppil1, Zbtb7b, Sirt4, Ehbp1l1, Cfl1, Trappc3, Ncor1, Rbbp9, Bmi1, Hoxa1, Tmtc4, Smad6, Dhodh, Fdft1, Rpsa, Nr3c1,
Prr12, Gapdh, Cbx4, Rab43, Spsb2, Cdkn1a, Dhps, Ttc23, Tle1, Sphk2, Sorbs1, Btk, Sec16a, Tatdn1, Rpl18, Ccr10, Pex16, Htra2, Nme3, Eef2k, Nup62, Cast, Rab3a, Ankrd24, Gpr137,
Rbm7, Arid1a, Slc31a2, Pla2g12a, Ccdc106, Myadm, Tob2, Fabp4, Hnrnpl, Agpat3, Plekha4, Meis2, Sin3a, Pcgf2, Fbxo24, Ebf1, Rps6ka5, Ints5, Bcorl1, Surf1, Smarcd3, Dnajc4, Hes7, Mmp14, Ap2b1,
Bcl2l11, Unc45b, Rnf26, Il23a, Spg7, Iars2, Adamts4, Stat5a, Dvl2, Foxg1, Spag8, Tmem82, Pitx3, Per1, Rabggtb, Gng3, Prox2, Nup160, Tmem134, Mknk2, Il4i1, Tekt2, Usp21, Dlat, Nr2f2,
Coro7, Alkbh4, Ece2, Fbxw2, Ube2g1, Slit2, Chd4, Mthfr, Plekhj1, Cks1b, Casp9, Myl6b, Trip10, Aldoa, Ubap2l, Rnf41, Hes1, Psat1, Rhbdf1, Vim, Caprin1, Gamt, Dnajb14, Tsku, Lrrc28,
Mllt10, Sec61a1, Dffa, Usf1, Scrn3, Fus, Fancm, Aebp2, Atp6v0a1, Ipmk, Lrrc8d, Ttc14, P2rx3, Pltp, Rpl35a, Cpsf1, Btn1a1, Col4a1, Rras, Trim41, Amotl2, Usp19, Meis1, Mdm4, Clk4,
Aup1, Plagl2, Mpz, Hspb8, Eif3e, Slc12a6, Dot1l, Pde6g, Nfil3, Zcwpw1, Hsf2bp, Cep135, Pitpnm1, Fkbpl, Map2k7, Ing1, Rab11b, Mynn, Ddx19b, Gnas, Hnrnpa2b1, Vpreb1a, Plekha3, S100a5, Ccnd3,
Setd1b, Thap11, Sgms1, Rbm39, Metrn, Riok2, Pus7, Arfip2, Dnajc7, Pnpla2, Chd2, Pim1, Chchd1, Slc35c1, Cars2, Ctrl, Kif5a, Eef2, Tcf3, Hoxa6, Nab2, Ebf3, Cpeb2, Parn, Bbc3,
Psmb3, Add3, Rmi1, Dgka, Ubc, Wnk1, Arpc5, Aip, Prmt7, Tmed2, Coq10a, Dnajc9, Rnf5, DUSP13, Cpt1b, Hcn3, Tor1aip1, Letm2, Cspp1, Lipe, Gpaa1, Ier2, Impdh1, Nphp1, Trim7,
Fibp, Cul7, Zcchc14, Tsen34, Brms1, Vegfa, Acbd4, Rps2, Metap2, Rhbdl1, Mef2d, Zkscan5, Fbxl22, Lasp1, Bdnf, Pla2g4b, Apba3, Mlx, Thoc6, Lgals8, Bcl6, Plxdc1, Mok, Cep76, Aloxe3,
Baz2a, Tspyl2, Pex14, Efna1, Nr2f1, Lrrc58, Mbd3, Snx21, Prmt1, Ctnnd1, Mrps21, Sco1, Rnf151, Rs1, Eno3, Gabarap, Brd2, Zc3h12a, Phf23, Ifna13, Rhof, Hoxa2, Irx5, Ints2, Mrpl36,
Elovl6, Mrap, Nde1, Map1lc3b, Txnrd2, Ube2g2, Gclc, Cdkl3, Tmub1, Mat2b, Apof, Hexim1, Tdrd1, Pigl, Slc5a5, Ptma, Nkiras2, Chaf1a, Agpat1, Clec11a, Sos1, Pbx2, Atg9a, Gpr84, Nfe2l1,
Syvn1, Nedd4l, Tkt, Smtnl1, Gale, Coasy, Mapk14, Actr1a, Dtymk, Mtmr2, Kazald1, Ormdl3, Cd74, Lmo4, Plxna3, Tbx1, Rpl23a, Dgcr2, Cd68, Dnaja3, Ubtf, Ghr, Cpeb4, Tor1aip2, Atf5,
Nadk, Atp6v1g2, Arf5, Mamdc4, Anapc5, Parp6, Ddx5, Dlg4, Wbp1, B4galt2, Atxn2l, Mdc1, Tmem79, Dqx1, Myl6, Atxn7l3, Irf2, Fkbp8, Cisd1, Mbd6, Xbp1, Arrdc3, Gsn, S100a1, Col4a2,
Nup43, Lzts2, Znhit2, Papss1, Lpxn, Capzb, Lsm14b, Gapvd1, Cdkn2c, Rps18, Sbno2, Tgif1, Cntnap1, Ikbkg, Mus81, Spry2, Cnga4, Dalrd3, Arpc5l, Ndufa13, Errfi1, Cnn2, Aspscr1, Adhfe1, Slc37a4,
Myt1, Dph2, Cebpb, Bbx, Stx16, Anp32a, Tnnc1, Prr14, Gpsm3, Trmt1, Trappc6b, Cacnb1, Slc25a22, Chmp2a, Rnase4, Mphosph9, Lig4, Zeb2, Psmb1, Zbtb3, Surf2, Cpne3, Myc, Cnot7, Stk4,
G6pc3, Tmem38a, Hmgcr, Sh3pxd2a, Sec23ip, Rint1, Akap3, Park7, Mrpl54, Tnfsf13, Zbtb7c, RAB41, Nudt15, Nfatc1, Phospho2, Mpst, Dbp, Vars2, Bmpr2, Rbm3, Psd, Rnh1, Hexim2, Cd80, Ltbp3,
Tshz1, Ache, Rpl35, Bscl2, Kifc2, Uimc1, Gtpbp1, Phf21a, Nfic, Abt1, Wiz, Txnrd1, Agpat2, Dedd2, Rpl3l, Mgat1, Rpl36, Rbpj, Psmc2, Rpl8, Imp4, Dab2ip, Rab23, Clec16a, Fastk,
Pde6d, Tardbp, Lfng, Aurkb, Stag2, Pfkfb3, Rps4x, Scaf1, Phf20l1, Hivep1, Krit1, Phf12, Fsd2, Abcf3, Git2, Plekhh3, Dnajc2, Cited2, Flot1, Arcn1, Rnd3, Klf13, Incenp, Ddit3, Xrcc3,
Arl6ip5, Trim47, Polr3e, Midn, Mphosph8, Srgap2, Pram1
